Organism: Homo sapiens
Source: ChEA3 tissue library, pancreas
Content: genes co-expressed with the factor in samples of this tissue

Co-expressed genes (300):
SACK1E, CDHR5, TRIM15, SLC67A1, ACY3, PHB1P8, LLGL2, CES2, ADCK5, ERN2, MYH14, CAPN5, TMEM150B, CNKSR1, MISP, MGLL, CBLC, MYO1A, DNM2, MUC3A, MYO7B, DGAT1, RNPEPL1, AMN, ATP2C2,
AOC1, ELMO3, IL17RE, ANO9, CAPN8, MYO15B, SMPD3, CREB3L1, BCAS1, SIRT7, TJP3, EPS8L3, HSD11B2, FA2H, ASL, PNPLA2, VILL, RASSF7, TLDC2, CTDSP1, FHIP1B, LPCAT4, MNMIP1, FCSK, ELF3,
FUT6, SPIRE2, VWA2, CAPN15, ZFPM1, CLDN15, IRF7, FUT3, CYP4F12, FBXL6, SPACA4, IQCE, PKP3, SRC, SULT1A3, CDHR2, MOGAT3, MUC17, GSDMB, MST1R, SLC12A9, DQX1, NHERF4, LTK, BCL2L14,
PLCB3, VSIG2, EPN1, KCNE3, EVPL, HNF1A, MVP, CORO2A, RP5-979D14.1, PPP1R16A, BAIAP2L2, RAB40C, TBX6, CTSE, USH1C, RABEP2, PRAP1, GDPD3, CDK18, TM4SF5, GRK2, OSBPL7, MOGAT2, MAPK3, PTK6,
SLC44A4, GFUS, KCNN4, RIPK3, ARHGAP27, BICDL2, KLK4, RAPGEFL1, ESRP2, HYAL1, PRXL2B, ZBTB7A, SH3RF2, FUT2, RPS29P12, CAPN10, PGGHG, FZR1, TMC5, HSH2D, ITPKA, HDAC11, RPL36P16, RP11-253I19.4, KLC4,
MAP3K11, HID1, RASAL1, GRTP1, TRPM4, GALE, MARK2, LIME1, MTMR11, ZNF707, ENTPD2, PRKCD, SH2D3A, HECTD3, PRR5, BRAT1, SLC8B1, ARHGEF16, TECPR1, VPS9D1, ANKMY1, ESRRA, DGKQ, LGALS4, PNKD,
ZMYND15, ABCC3, STXBP2, HGS, SLC23A3, MROH1, PRR15L, TRIM31, POU5F1, TP53I11, CARD10, SEMA4G, AC093838.4, ARRDC1, RTKN, ZGPAT, KCNK6, BTNL3, TRIM11, TRADD, RP11-424M22.1, CCDC9, SPPL2B, MAFK, SLC9A1,
CRACR2B, MLPH, LRFN4, LGALS9, IGSF9, VDR, MGRN1, D2HGDH, RP11-43P8.2, BAIAP2L1, FBLIM1, PCYT2, C6orf132, UBALD1, ZBTB7B, PML, LMNTD2, TRAPPC14, ABTB1, ZNF526, SSH3, LFNG, RECQL5, FOXQ1, RP11-274B21.3,
EFNB1, EFHD2, ADAP1, SHROOM1, FAM3D, RDH13, MSLN, REXO1, VARS2, ABHD11, POLM, KLK11, CC2D1A, NANOGP2, RP11-400G3.5, SHARPIN, HDHD3, MED25, PLEKHA6, CYP2C9, B3GNT6, KMT5C, SLC35C1, CLASRP, DHX34,
ATP6V0CP1, SLX1A, ZNF205, ACHE, OSBPL5, ANKRD11, PFKL, GLI4, SLC37A1, SIGIRR, DUS1L, KIFC2, SAMD10, PTPRH, INAVA, FAAH, JUP, CYP3A5, WTAPP1, NAA60, CLUHP3, BTNL8, TSNARE1, FBXO46, TMPRSS4,
CYP2C58P, B4GALNT3, GTF2IRD1, WDR90, BCL3, TNFSF13, PHETA1, E4F1, ENTPD6, ACSS1, NAPRT, SLC26A6, DCAF15, CACNB3, TLCD2, RRN3P3, SYMPK, PLPP2, ANKS3, NFKB2, AXIN1, MYRF, ARHGEF1, PKDCC, MIGA2,
PRKD2, TSEN54, AGAP9, RP11-379K17.9, FCGRT, POLRMT, GSDMD, GPT, TRABD, STAP2, FAAP100, HSF1, DOCK6, ABHD17A, PPP1R37, DDX51, POGLUT2P1, TKFC, PARP3, AC018442.1, GALNT6, CDK11B, AC141586.5, PROSER3, ARFGAP1

Transcription factor: NR1I2 (nuclear receptor subfamily 1 group I member 2)
